PPP1R3B (Homo sapiens): relations recorded in curated interaction databases

PPP1R3B interacts with DHX15 (IntAct) [PMID 29021621]; GPRASP2 (BioGRID) [PMID 33961781]; GYG1 (BioGRID) [PMID 26186194]; GYS1 (BioGRID) [PMID 26186194]; GYS2 (BioGRID) [PMID 26186194]; HNF4A (BIND) [PMID 14988562]; IFNAR2 (IntAct/BioGRID) [PMID 21988832]; NIPSNAP2 (BioGRID) [PMID 26186194]; NUP153 (IntAct/BioGRID) [PMID 26496610]; PLCE1 (BioGRID) [PMID 23414517]; PLEC (IntAct) [PMID 23414517]; PPP1CA (BIND/IntAct/BioGRID/HPRD) [PMID 15231748, 26186194, 32296183, 33961781]; PPP1CB (IntAct/BioGRID) [PMID 23414517]; PPP1CC (IntAct/BioGRID) [PMID 26186194, 28514442, 32296183, 33961781]; PPP1R3D (BioGRID) [PMID 33961781]; PRKAB2 (BioGRID) [PMID 19171932]; PYGB (IntAct/BioGRID) [PMID 32296183, 33961781]; PYGM (IntAct/BioGRID) [PMID 23414517]; STBD1 (BioGRID) [PMID 33961781]; TOP3B (BioGRID) [PMID 35748872]; YY1 (IntAct/BioGRID) [PMID 26186194, 28514442, 33961781].